Organism: Homo sapiens
Source: Enrichr library Enrichr Users Contributed Lists 2020
Set type: gene lists contributed by users
Resource: https://maayanlab.cloud/Enrichr

Genes (410):
ABCF3, ABI1, ABR, ACIN1, ACTL6A, ADD1, AFF4, ALKBH2, ANAPC7, ANXA2, ANXA2P2, AP3S1, APC, ARF6, ARFIP1, ARHGAP19, ARID1B, ARL6IP4, ASCC3, ASF1A, ASTE1, ATP13A1, ATP6V1B2, ATP6V1G1, BABAM1,
BANF1, BAP1, BCHE, BIN3, BLMH, BPIFB1, BRD2, BRD3, BRD7, BRI3BP, BRIX1, BTF3, BTF3L4, C2CD4C, CAPZB, CCDC106, CCDC138, CCDC174, CCNC, CD200, CDC16, CDC40, CDC42BPA, CDK11A, CDK11B,
CDPF1, CDYL, CENPP, CENPQ, CEP104, CEP83, CHAF1B, CHCHD1, CHD8, CHERP, CHID1, CILP2, CLASP2, CLASRP, CLIP2, CLK1, CLK3, CNIH4, COX7A2, COX7A2P2, CPSF2, CPSF4, CREB3L3, CUTC, CWF19L2,
DDX10, DGCR8, DHX29, DHX34, DHX40, DHX8, DMAP1, DNAJB3P, DNM3, DYNLL2, DYNLRB1, ECM1, ECT2, EEFSEC, EFNB1, EIF2B1, EIF2S3, EIF2S3B, EIF4G1, EPB41L2, EPB41L3, ERC1, ERI1, ESPL1, ESYT2,
EXOC3, EXOSC4, EXOSC5, EXOSC9, EZH2, FABP5, FABP5P3, FAF1, FAM111A, FAM133A, FAM133B, FAM204A, FAM76A, FBXL19, FBXL6, FBXO11, FCN1, FCN2, FECH, FGF2, FIP1L1, FKBP2, FSD1, GAPDHS, GAS2L1,
GMNN, GON4L, GOSR1, GPATCH1, GPATCH4, GRPR, GRWD1, GTF2F2, GTPBP10, HAL, HBA1, HBA2, HBS1L, HDAC3, HIGD1A, HK3, HOXB8, HSPA8, HTATSF1, IFITM1, IFITM3, IFRD2, IGHG1, IGHG2, IGHG3,
IGHG4, IGKV4-1, ITGA5, ITGB1BP1, IVD, KANSL3, KAT7, KAT8, KATNA1, KATNBL1, KCTD15, KIF26B, KLHDC10, KLHL15, KNOP1, KNSTRN, KPNA1, KRAS, KRIT1, LATS1, LEMD2, LENEP, LLGL1, LSM1, LSM14A,
LSM2, LSM4, LSM7, LTF, LTV1, LYRM4, MAGEA10, MAGEA11, MAGEA3, MAGEA4, MAGEA6, MAGEA8, MAGEA9, MAGEA9B, MAN1B1, MATN3, MAU2, MCRS1, MED10, MED17, MED22, MED25, MED30, MIMS2, MKKS,
MPLKIP, MRFAP1, MRFAP1L1, MRPL20, MRPL32, MRPL41, MRPL43, MRPL49, MRPL54, MRPL55, MRPL9, MRPS14, MRPS16, MRPS34, MRPS35, MRPS6, MTERF4, MTFMT, MTFR2, MTMR10, MYCBP, MYO1E, MYO9B, MYPOP, NAA11,
NDUFA2, NDUFB1, NDUFB3, NDUFV1, NFIA, NFIC, NFKBIL1, NMT2, NOS1, NOSIP, NR1H2, NSUN5, NSUN5P2, NUP54, NXT1, OPA3, OR5K1, OR5K2, OSBPL6, OTOGL, OTUD4, PABPC1, PABPC3, PAK1IP1, PAXBP1,
PCGF5, PDCD2, PDCD7, PDF, PDRG1, PDZD11, PEG10, PHC3, PHF10, PHLDB1, PIP5K1A, PIWIL4, PKDCC, PKN2, PLEKHJ1, PNP, POLR2D, POLR2E, POLR2K, POLR2L, POP4, PPIL2, PPP1CC, PPP2CA, PRDM16,
PRELID1, PRKACA, PRKCI, PRKD1, PRKRIP1, PROK1, PRP4K, PRPF40B, PTMS, PXMP4, RAB11FIP2, RAB21, RANBP2, RASAL3, RBM10, RBM15, RBM15B, RBM39, RBM42, RFX5, RIMS2, RNASEH1, RP9, RPF1, RPL10L,
RPL32, RPL37, RPL9, RPP40, RPRD1A, RPS12, RPUSD4, RRP9, RSBN1, RSBN1L, RSRC2, RWDD4, RYR3, S100A16, SACK1D, SEC62, SERPINE1, SETX, SFSWAP, SHPRH, SIRT2, SLC25A48, SLC4A1AP, SLITRK1, SMAD5,
SMARCAL1, SMARCD2, SMC1B, SMC5, SMC6, SMDT1, SMNDC1, SNAPC1, SNAPC4, SNAPC5, SNAPIN, SNRPF, SNX8, SP110, SPAG5, SPATS2L, SPTBN2, SPTY2D1, SRP14, SS18L2, STK35, SURF6, SUZ12, SYN1, SYNE1,
SYTL2, SYTL5, TAF15, TAF4, TAF6, TAF7, TAF9, TASP1, TBC1D2, TERF2, TFAP2D, TFIP11, THOC1, THOC5, THOC7, THUMPD1, TIMM17A, TMEM126A, TMEM223, TMEM258, TNFAIP3, TOE1, TOMM7, TOP1MT, TOP3B,
TPP2, TRIM56, TRIP10, TRMT10C, TSPYL5, TSR3, TTC12, TTC14, TTN, TXLNG, TXNL4A, UBA5, UFSP2, UIMC1, UNK, UPF3A, UQCC2, UQCR10, USP7, VANGL1, WDR11, WDR25, WDR37, XPA, YPEL5,
YY1AP1, ZBTB26, ZCCHC17, ZCCHC24, ZCCHC9, ZFAND1, ZHX1, ZNF444, ZNF622, ZNHIT6

Gene list: co-ip binded genes of PAI1
